G6PD
Homo sapiens, Harmonizome dataset NURSA Protein-Protein Interactions

glucose-6-phosphate dehydrogenase. This gene encodes glucose-6-phosphate dehydrogenase. This protein is a cytosolic enzyme encoded by a housekeeping X-linked gene whose main function is to produce NADPH, a key electron donor in the defense against oxidizing agents and in reductive biosynthetic reactions. G6PD is remarkable for its genetic diversity. Many variants of G6PD, mostly produced from missense mutations, have been described with wide ranging levels of enzyme activity and associated clinical symptoms. G6PD deficiency may cause neonatal jaundice, acute hemolysis, or severe chronic non-spherocytic hemolytic anemia. Two transcript variants encoding different isoforms have been found for this gene. [provided by RefSeq, Jul 2008] (NCBI Entrez Gene Database, 2539)

Link: http://www.ncbi.nlm.nih.gov/gene/2539
Set type: interacting protein
Association: protein-protein associations by co-occurrence of proteins in complexes recovered using IP-MS
Measurement: protein complex by immuno-precipitation followed by mass spectrometry

Genes (5):
- BPIFB6 (BPI fold containing family B member 6)
- GHDC (GH3 domain containing)
- CEP44 (centrosomal protein 44)
- NUP50 (nucleoporin 50)
- ESCO2 (establishment of sister chromatid cohesion N-acetyltransferase 2)
